# hemodynamic

Organism: Homo sapiens
Source: Harmonizome dataset GeneRIF Biological Term Annotations
Set type: biological term
Association: gene-biological term associations from literature-supported statements describing functions of genes
Measurement: association by literature curation

Genes (58):
ACE, ACE2, ADIPOQ, ADRB1, ADRB2, ADRB3, AGT, AGTR1, BIRC5, BMPR2, CALCA, CCNH, CLDN11, COMT, CRP, CTNNB1, CXCR3, CYBB, CYP2D6, EDN1, EIF2AK2, EP300, IGF1, IL33, IL33R,
KCNN3, KCNN4, KLF15, KLF2, MIR126, MIR23B, MMP2, MMP9, MTHFR, MUC16, MYLIP, NCAM1, NOS2, NOS3, NPPB, PNOC, PPARA, PROC, PTGS1, S100A1, S100A12, SCN5A, SELP, SELPLG, SLC6A2,
SLC6A4, TGFB1, TGFB3, TNFSF12, VCAM1, VEGFA, VIP, VWF
